CALCOCO2
Homo sapiens, miEAA, NPInter mature

microRNAs (68):
- hsa-miR-493-5p
- hsa-miR-485-3p
- hsa-miR-552-3p
- hsa-miR-194-3p
- hsa-miR-185-3p
- hsa-miR-542-3p
- hsa-miR-520e-3p
- hsa-miR-370-3p
- hsa-miR-4770
- hsa-miR-938
- hsa-miR-18a-3p
- hsa-miR-520d-3p
- hsa-miR-425-5p
- hsa-miR-129-2-3p
- hsa-miR-302c-3p
- hsa-miR-619-3p
- hsa-miR-892c-3p
- hsa-miR-643
- hsa-miR-34c-3p
- hsa-miR-103a-2-5p
- hsa-miR-539-5p
- hsa-miR-34a-3p
- hsa-miR-520a-3p
- hsa-miR-922
- hsa-miR-125a-3p
- hsa-miR-661
- hsa-miR-4303
- hsa-miR-143-3p
- hsa-miR-520b-3p
- hsa-miR-548m
- hsa-miR-452-3p
- hsa-miR-192-3p
- hsa-miR-345-5p
- hsa-miR-4676-3p
- hsa-miR-34b-3p
- hsa-miR-3127-5p
- hsa-miR-373-3p
- hsa-miR-520c-3p
- hsa-miR-215-5p
- hsa-miR-129-1-3p
- hsa-miR-3169
- hsa-miR-374b-3p
- hsa-miR-500a-3p
- hsa-miR-1255a
- hsa-miR-3117-3p
- hsa-miR-890
- hsa-miR-876-3p
- hsa-miR-6893-3p
- hsa-miR-4306
- hsa-miR-449a
- hsa-miR-7-2-3p
- hsa-miR-361-3p
- hsa-miR-449b-3p
- hsa-miR-9-3p
- hsa-miR-141-3p
- hsa-miR-489-3p
- hsa-miR-4298
- hsa-miR-4429
- hsa-miR-4251
- hsa-miR-549a-3p
- hsa-miR-3167
- hsa-miR-7-1-3p
- hsa-miR-1302
- hsa-miR-432-3p
- hsa-miR-30b-3p
- hsa-miR-1258
- hsa-miR-4320
- hsa-miR-374a-3p
